# plasma membrane bounded cell projection

Organism: Homo sapiens
Source: miEAA, miRPathDB GO Cellular component mature

microRNAs (18):
hsa-miR-1-3p, hsa-miR-145-5p, hsa-miR-148b-3p, hsa-miR-199a-5p, hsa-miR-203a-3p, hsa-miR-21-5p, hsa-miR-214-3p, hsa-miR-218-5p, hsa-miR-22-3p, hsa-miR-221-3p, hsa-miR-3918, hsa-miR-451a, hsa-miR-574-5p, hsa-miR-6132, hsa-miR-6836-5p, hsa-miR-6867-5p, hsa-miR-9-5p, hsa-miR-99b-3p
